Gene set: HOXD8 human tf ARCHS4 coexpression
Species: Homo sapiens
Database: Enrichr library ARCHS4 TFs Coexp
Set type: genes whose expression correlates most with the named gene across public RNA-seq samples
Resource: http://amp.pharm.mssm.edu/archs4

Genes (299):
AC009336.19, AC010980.2, ADAM7, ADAMTS1, ADAMTS15, ADAMTSL1, ADCK2, ADGRA2, ADRA1D, AGTR2, AGXT2, AIF1L, ALS2CL, ALX4, AMOT, AMOTL1, ANKRD26P1, ANTXR1, ANXA5, AP004290.1, AQP2, ARHGEF12, ARHGEF17, ARHGEF28, ASAP2,
ASS1, ATP6V0A4, ATP6V1B1, ATP6V1C2, BACE2, BCAM, BCAR1, CALU, CAV1, CAV2, CAVIN1, CCN4, CCND1, CD109, CDH11, CDH16, CITED1, CKAP4, CLCNKA, CLCNKB, CLDN8, CLEC18B, CLEC18C, CLIC4, CLIC5,
COL14A1, COL21A1, COL3A1, COL4A2, COL4A4, COL5A2, COL6A1, COPZ2, CRIM1, CRTAP, CTNNA1, CTXN3, CUBN, CYS1, CYTH3, DAB2, DCD, DCDC2, DDR2, DEFB1, DEFB118, DEFB119, DKK2, DMRT2, DOCK1,
DZIP1, EFEMP1, ELSPBP1, EMCN, EMILIN1, EMILIN3, EMP1, EPB41L2, EPHB3, EVC, FAT4, FATE1, FBN1, FERMT2, FGF2, FKBP10, FKBP9, FOXC1, FOXD1, FOXI1, FRG1, FRMD6, FSTL1, FXYD4, FZD1,
FZD4, FZD6, GAS1, GLT8D2, GLYAT, GNG12, HAND2, HDLBP, HOOK1, HOXA10, HOXA11, HOXA4, HOXA7, HOXB3, HOXB5, HOXB6, HOXB7, HOXB8, HOXB9, HOXC10, HOXC11, HOXC4, HOXC6, HOXC8, HOXC9,
HOXD1, HOXD10, HOXD11, HOXD13, HOXD3, HOXD4, HSD11B2, HSPG2, HTRA1, ICMT, IPO7, ISLR, ITGB1, JCAD, KANK2, KCNJ1, KDELR2, KDELR3, KIF12, KIF1C, KIRREL1, KL, LAMA4, LAMB1, LAMB2,
LAMC1, LCN10, LCN6, LCN8, LGALS1, LIMA1, LRRC15, LRRC32, MAP2K4P1, MARVELD1, MCCD1, MEOX2, MGARP, MIOX, MMP2, MPRIP, MST1L, MTRNR2L13, MXRA7, MXRA8, MYH13, MYH4, MYO1C, MYOF, NAT8,
NCKAP1, NEK7, NFE2L1, NFIC, NID1, NOTCH2, NPHS1, NPHS2, NPR1, NR2F2, NTN4, OGDHL, PA2G4P3, PARVA, PATE1, PAX2, PAX8, PCOLCE, PCOLCE2, PDGFRB, PHKA1, PIP5K1A, PKDCC, PKHD1, POGLUT3,
POPDC3, POU1F1, PPFIBP1, PPIC, PRODH2, PTH1R, PTPN14, RAD23B, RAI14, RAPGEF3, RBP5, RCN1, RP11-161H23.8, RP11-216L13.16, RP13-210D15.8, RP6-24A23.6, RPL34P33, RTL9, RYK, SAMD11, SASH1, SCARF2, SCX, SELENON, SENP3,
SEPTIN10, SETD7, SH2D4A, SH3BP4, SH3D19, SH3PXD2A, SHC1, SIX1, SLC12A1, SLC12A3, SLC13A3, SLC17A1, SLC22A12, SLC22A2, SLC22A6, SLC22A8, SLC34A1, SLC34A3, SLC4A9, SLC5A12, SLC5A8, SLC6A13, SLIT3, SMARCE1P1, SMTN,
SNAI2, SNTB2, SPAG11A, SPAG11B, SPARC, SSR3, SYDE1, SYNPO, TANC1, TBX2, TCF21, TEAD1, TFAP2A, THBS1, TIMP2, TIMP3, TJP1, TM9SF3, TMEM174, TMEM72, TMTC2, TNPO1, TNS2, TPM4, TRAM2,
TRIM34, TSHZ1, TSPAN9, TWIST1, TWIST2, UAP1, UBE3C, UBFD1, UMOD, URI1, VASN, VDAC1P4, VEGFC, VWFP1, WT1, WWTR1, XG, YAP1, YES1, ZCCHC24, ZNF503, ZNF664, ZNF703, ZNF768
